Plasmacytoid dentritic cells, Gut
Homo sapiens, singleCellBase

Papers: Single-Cell Genomic Characterization Reveals the Cellular Reprogramming of the Gastric Tumor Microenvironment
Tissue: Gut

Markers, PMID 32060101 (2):
- IL3RA (interleukin 3 receptor subunit alpha)
- CLEC4C (C-type lectin domain family 4 member C)
